Organism: Saccharomyces cerevisiae S288C
Source: Alliance of Genome Resources disease annotations
Evidence codes: IMP mutant phenotype; ISS sequence or structural similarity

Associated genes (1):
- HIT1 (Hit1p): implicated, IMP PMID:35843310; ISS based on ZNHIT3 (Hsa) PMID:35843310

Disease: PEHO syndrome
A brain disease that is characterized by extreme cerebellar atrophy due to almost total granule neuron loss.
Identifier: DOID:0080539
Synonyms: infantile cerebellooptic atrophy; PEHO; progressive encephalopathy with edema, hypsarrhythmia, and optic atrophy
Parent terms: is a West syndrome; is a neurodegenerative disease; is a brain edema; is a optic atrophy
